gastrin receptor activity
Danio rerio, Gene Ontology annotations

Combining with gastrin and transmitting the signal across the membrane by activating an associated G-protein to initiate a change in cell activity.

Identifier: GO:0015054
Parent terms: is a G protein-coupled peptide receptor activity
Aspect: molecular function
Evidence codes: IEA electronic annotation

Genes annotated directly (3):
- cckar (cholecystokinin A receptor): enables, IEA
- cckbra (cholecystokinin B receptor a): enables, IEA
- cckbrb (cholecystokinin B receptor b): enables, IEA
